Organism: Sus scrofa
Source: Gene Ontology annotations
Aspect: cellular component
Evidence codes: IBA biological aspect of ancestor; IEA electronic annotation

Genes annotated directly (1):
- ATG14 (autophagy related 14): is active in, IBA | located in, IEA

GO term: extrinsic component of phagophore assembly site membrane
The component of the phagophore assembly site membrane consisting of gene products and protein complexes that are loosely bound to one of its surfaces, but not integrated into the hydrophobic region.
Identifier: GO:0097632
Synonyms: extrinsic to phagophore assembly site membrane
Parent terms: is a extrinsic component of organelle membrane; part of phagophore assembly site membrane
